Organism: Homo sapiens
Source: Harmonizome dataset GO Biological Process Annotations 2023
Set type: biological process
Association: gene-biological process associations from curated gene annotations
Measurement: association by literature curation

Genes (11):
PRKCA IL34 FADD CASP8 RIPK1 HSF1 ID2 PF4 LIF CSF1 TGFB1

Gene set: positive regulation of macrophage differentiation
Any process that activates or increases the frequency, rate or extent of macrophage differentiation. (Gene Ontology, GO_0045651)
Link: http://amigo.geneontology.org/amigo/term/GO_0045651
